GINS complex assembly
Xenopus laevis, Gene Ontology annotations

The aggregation, arrangement and bonding together of a set of components to form a GINS complex, a heterotetrameric protein complex that associates with DNA replication origins and replication forks.

Identifier: GO:0071165
Parent terms: is a DNA replication preinitiation complex assembly
Aspect: biological process
Evidence codes: IMP mutant phenotype

Genes annotated directly (1):
- topbp1.L (DNA topoisomerase II binding protein 1 L homeolog): acts upstream of or within, IMP PMID:12730133
